JPH2 (Homo sapiens): relations recorded in MSigDB transcription factor motif sets

JPH2 has its expression controlled by ESR1; ESRRA; FOXN1; KLF12; LEF1; MEF2A; NR3C1; RREB1; SRF; TFCP2.